Organism: Xenopus laevis
Source: Xenbase phenotype annotations

Genes whose perturbation gives this phenotype (1):
- fto.L (FTO alpha-ketoglutarate dependent dioxygenase L homeolog): morpholino injection PMID:33761320

Phenotype: obsolete decreased length of cilium in gastrocoel roof plate
Identifier: XPO:0103815
